Gene list: ENDOSOMAL ORGANIZATION AND TRANSPORTATION ASSEMBLY 1
Species: Homo sapiens
Database: Enrichr library CM4AI U2OS Protein Localization Assemblies
Set type: subunits of a protein complex or assembly
Resource: https://cm4ai.org/

Genes (33):
- ACTR1B (actin related protein 1B)
- CNOT12 (CCR4-NOT transcription complex subunit 12)
- ARPC3 (actin related protein 2/3 complex subunit 3)
- CNOT9 (CCR4-NOT transcription complex subunit 9)
- ARPC5 (actin related protein 2/3 complex subunit 5)
- CAP1 (cyclase associated actin cytoskeleton regulatory protein 1)
- CNOT6L (CCR4-NOT transcription complex subunit 6 like)
- ARPC1B (actin related protein 2/3 complex subunit 1B)
- TMPRSS4 (transmembrane serine protease 4)
- GGNBP2 (gametogenetin binding protein 2)
- CD2AP (CD2 associated protein)
- CARMIL1 (capping protein regulator and myosin 1 linker 1)
- MTPN (myotrophin)
- TWF1 (twinfilin actin binding protein 1)
- CORO2A (coronin 2A)
- CNOT2 (CCR4-NOT transcription complex subunit 2)
- DCTN6 (dynactin subunit 6)
- WASHC1 (WASH complex subunit 1)
- CAPZA2 (capping actin protein of muscle Z-line subunit alpha 2)
- NAA25 (N-alpha-acetyltransferase 25, NatB auxiliary subunit)
- PDGFD (platelet derived growth factor D)
- CAPZB (capping actin protein of muscle Z-line subunit beta)
- CRACD (capping protein inhibiting regulator of actin dynamics)
- CNOT1 (CCR4-NOT transcription complex subunit 1)
- SH3BP1 (SH3 domain binding protein 1)
- CNOT3 (CCR4-NOT transcription complex subunit 3)
- ARPC1A (actin related protein 2/3 complex subunit 1A)
- CNOT11 (CCR4-NOT transcription complex subunit 11)
- SVIL (supervillin)
- DCTN2 (dynactin subunit 2)
- MAP2K2 (mitogen-activated protein kinase kinase 2)
- DCTN3 (dynactin subunit 3)
- CNOT10 (CCR4-NOT transcription complex subunit 10)
